Organism: Homo sapiens
Source: Probes & Drugs

Targets (6):
- AMPC: biochemical pActivity 4.1
- HPGD (15-hydroxyprostaglandin dehydrogenase): biochemical pActivity 4.4
- LMNA (lamin A/C): biochemical pActivity 4.5
- NPC1 (NPC intracellular cholesterol transporter 1): biochemical pActivity 5.25
- RAB9A (RAB9A, member RAS oncogene family): biochemical pActivity 5.25
- SMN1 (survival of motor neuron 1, telomeric): biochemical pActivity 4.6

Compound: GENISTIN
